Gene set: hypoplastic male external genitalia
Species: Homo sapiens
Database: Harmonizome dataset HPO Gene-Disease Associations
Description: Underdevelopment of part or all of the male external reproductive organs (which include the penis, the scrotum and the urethra). (Human Phenotype Ontology, HP_0000050)
Link: http://compbio.charite.de/hpoweb/showterm?id=HP:0000050
Set type: phenotype
Association: gene-phenotype associations by mapping disease genes to disease phenotypes
Measurement: association by data aggregation

Genes (262):
DHCR7, SRY, CERKL, PRPF8, MNX1, ERCC8, SOX3, UBE2A, NR2E3, RP2, ECE1, COL4A1, OPHN1, LARGE1, IMPG2, RHO, GTF2IRD1, DCAF17, ATRX, GABRD, CILK1, RBP3, SOX9, FAM161A, HDAC8,
USH2A, TBCE, CHRNG, RDH12, PRCD, RXYLT1, C2CD3, CDKN1C, SC5D, BEST1, PDE6A, BBS1, BBS2, NECTIN1, POMGNT2, GHR, GTF2I, BBS5, NDN, CNGA1, GATA4, CDHR1, FAM111A, KDM5C, CDC6,
VAMP7, ALX4, GUCA1B, PRPF31, GRIP1, GLI3, PRPH2, RLBP1, TMEM216, ROM1, RPGR, ARL2BP, WASHC5, RAD21, GNRHR, WDR11, LRAT, TULP1, WT1, CLRN1, WNT7A, PRPF3, SAG, UBA1, GPC3,
FGF8, RIPK4, RP9, ABCA4, FREM2, KLHL7, DIS3L2, MEGF8, SHH, MKKS, ERCC6, TCF4, TCOF1, MKS1, PROM1, B3GALNT2, POR, B3GNT1, CEP41, HSPG2, SNRPN, HOXA13, SLC7A14, SMC3, CNGB1,
HS6ST1, SLC39A4, GPC4, PRPF4, RNU4ATAC, KAT6B, ROR2, TBX3, CHD7, TSPYL1, TUB, KMT2D, MBD5, PROK2, LIMK1, KCNAB2, FAT4, NPHP1, PRRX1, SKI, ELN, PHGDH, BAZ1B, PIEZO2, NSD1,
CYP11B1, PTPN11, CUL4B, SNRNP200, PAFAH1B1, WDPCP, OTX2, PDE6B, CLIP2, SRD5A2, DCX, POMT2, RP1, CEP290, YWHAE, SIX6, PDE6G, ORC4, ZNF513, BBS9, SEMA4A, MED12, FKTN, CDT1, KIZ,
ANK1, FGFR1, IRF6, HCCS, TRIM32, KIF7, PRDM16, NEK1, POMT1, CCDC22, UBR1, GLI2, RGR, RPE65, NRL, NEK2, CUL7, BBS4, SPATA7, HESX1, EHMT1, SMC1A, MERTK, HOXD13, NR5A1,
SETBP1, CRB1, LZTFL1, ARL6, FKRP, BUB1B, CRPPA, RFC2, CTDP1, RAB3GAP1, ACTB, PHF6, FGF17, NSMF, ARX, POLR1D, BBS7, TBC1D20, DHDDS, BBS10, INPP5E, MAP3K1, SEMA3A, IFT27, TP63,
ERCC2, LAMB2, IDH3B, FIG4, ORC6, BBS12, FEZF1, ZBTB16, NR0B1, OFD1, SRCAP, STT3B, IL17RD, CFAP418, DUSP6, POMGNT1, SDCCAG8, KISS1R, CRX, FLRT3, PCARE, RAB40AL, EZH2, SPRY4, TOPORS,
CA4, POLR1C, WNT5A, ANOS1, TACR3, PROKR2, RAB3GAP2, PQBP1, WWOX, SEMA3E, DKC1, MAK, PRPF6, BMP4, TTC8, TBL2, DNAJC19, BBIP1, KDM6A, LHCGR, FRAS1, AR, POMK, DYNC2H1, SOX10,
IMPDH1, LIG4, ORC1, LHX4, DHODH, RAB18, FSCN2, SALL1, MAGEL2, SOX2, NIPBL, EYS
